Organism: Homo sapiens
Source: Rat Genome Database disease ontology annotations
Evidence codes: IAGP association of genotype and phenotype

Genes annotated directly (1):
- RIPK1 (receptor interacting serine/threonine kinase 1): IAGP from ClinVar; IAGP from OMIM; IAGP from ClinVar PMID:25741868; 1 more

Disease: Autoinflammation with Episodic Fever and Lymphadenopathy
An autosomal dominant immunologic disorder characterized by onset of recurrent episodes of unexplained fever beginning in early infancy. The episodes occur in a cyclic pattern with a frequency of every week or every few weeks and a duration of several days. Patients have accompanying lymphadenopathy and patient serum shows increased levels of inflammatory cytokines and chemokines, consistent with abnormal activation of the innate inflammatory system.
Identifier: DOID:9004604
Synonyms: AIEFL; CLEAVAGE-RESISTANT RIPK1-INDUCED AUTOINFLAMMATORY SYNDROME CRIA SYNDROME
Parent terms: is a Fever; is a Lymphadenopathy; is a Hereditary Autoinflammatory Diseases
